# JNK Inhibitor V

Organism: Homo sapiens
Source: DSigDB
Evidence: Therapeutic Target Database

Inhibitor (4):
MAPK10 MAPK9 GSK3B MAPK8
